# Alveolar soft part sarcoma

Organism: Homo sapiens
Source: Enrichr library Rare Diseases GeneRIF ARCHS4 Predictions
Set type: genes associated with a disease
Resource: https://www.ncbi.nlm.nih.gov/gene/about-generif

Genes (200):
TRIM28, SND1, TKT, LARP1, PSMD3, MCM4, PRPF19, NAA50, DAZAP1, BAG6, INPPL1, LONP1, LMNB2, ARHGAP11A, ACIN1, DHX9, AKT1S1, TRRAP, HIRA, FOXM1, XPOT, NUP153, EIF4H, ABCC1, PABPC4,
TCF3, PARP1, PIP5K1A, PES1, SLC39A7, VCP, IPO7, PHRF1, MCM3, BLTP2, WDR5, TCF20, HEATR1, KPNB1, ACTN4, SURF4, DDX42, UBR4, NFE2L1, TRIP10, DDB1, CARM1, SMARCD1, MAPKAPK2, POLR2A,
HDLBP, DCAF15, TAF15, TMEM63B, MDN1, SEC61A1, TSR1, SLC7A1, CNOT1, NOP9, NUP205, AHCY, ITPR3, SERBP1, CHD4, VARS1, SCAF1, SLC1A5, B4GALT5, EIF3A, ERF, SRRM2, CCAR2, CPSF7, GTF3C1,
SCRIB, CTNNA1, APH1A, HCFC1, ANKRD52, ANAPC2, WWC2, CLIC4, RBM12, DIDO1, NSUN2, CNOT12, ABL1, SEPTIN9, EIF3C, RAB35, CNOT3, SSRP1, CLUH, FLNA, CCT3, SRRT, ZDHHC5, GANAB, SPINDOC,
HNRNPM, G3BP1, SENP3, RCC2, INTS1, FLII, UPF1, MYBL2, PLCB3, HDGF, JPT2, SEPHS1, FBXL19, SNRNP200, SRCAP, UBTF, LRRC59, STRN4, HNRNPL, MOGS, SRSF1, KHSRP, HUWE1, HNRNPAB, ETF1,
YKT6, MLEC, LRPPRC, STIP1, BUB1B, DLST, LMNB1, NACC1, ZC3H7B, MYBBP1A, BAX, YBX1, SMG5, ARHGEF11, NCAPG2, DHX37, PKM, SLC4A2, NCAPD2, CAD, PTBP1, CSE1L, MCM3AP, TAOK2, KIFC1,
TRAF7, NUP188, SPAG5, HNRNPA2B1, MYO1E, PRRC2A, GCN1, RFWD3, ATXN2L, SZRD1, SDF4, PRKDC, ICMT, EIF4G1, MAPKAP1, PRPF8, HNRNPUL1, CMTR1, SYMPK, XRCC5, IPO5, TEAD4, NONO, USP19, CAPRIN1,
CHERP, UBP1, PRKCSH, HSPA9, DVL3, DHX15, RAD23B, U2AF2, ISY1-RAB43, HNRNPA3, SMPD4, HNRNPU, HSPD1, INCENP, HNRNPF, SUPT6H, KDM5C, EEF2, AP3D1, EIF3B, ILF3, NCOR2, DHX38, GATAD2A, FUBP3
